microRNA set: cell migration involved in gastrulation
Species: Homo sapiens
Database: miEAA, miRPathDB GO Biological process mature

microRNAs (1):
- hsa-miR-219a-5p
